Organism: Homo sapiens
Source: miEAA, miRBase Seed family mature

microRNAs (1):
hsa-miR-6894-3p

microRNA set: UGCCUGC
